GO term: 1-acylglycerol-3-phosphate O-acyltransferase activity
Species: Xenopus laevis
Database: Gene Ontology annotations
Description: Catalysis of the reaction: acyl-CoA + 1-acyl-sn-glycerol-3-phosphate = CoA + 1,2-diacyl-sn-glycerol-3-phosphate.
Identifier: GO:0003841
Synonyms: 1-acyl-sn-glycerol-3-phosphate acyltransferase activity; lysophosphatidate acyltransferase activity
Parent terms: is a acylglycerol O-acyltransferase activity; is a lysophosphatidic acid acyltransferase activity
Aspect: molecular function
Evidence codes: IEA electronic annotation; ISS sequence or structural similarity

Genes annotated directly (2):
- gpat3.L (glycerol-3-phosphate acyltransferase 3 L homeolog): enables, IEA; ISS
- agpat1.L (1-acylglycerol-3-phosphate O-acyltransferase 1 L homeolog): enables, IEA; ISS

Genes annotated directly: enables, IEA (8):
abhd5.L, abhd5.S, agpat1.S, agpat2.S, agpat3.L, agpat3.S, agpat4.L, agpat4.S
